GO term: condensin complex
Species: Xenopus laevis
Database: Gene Ontology annotations
Description: A multisubunit protein complex that plays a central role in chromosome condensation in meiosis and mitosis.
Identifier: GO:0000796
Parent terms: is a protein-containing complex; part of chromosome
Aspect: cellular component
Evidence codes: IEA electronic annotation

Genes annotated directly: part of, IEA (4):
- ncaph.L (non-SMC condensin I complex subunit H L homeolog)
- ncapd3.L (non-SMC condensin II complex subunit D3 L homeolog)
- ncaph.S (non-SMC condensin I complex subunit H S homeolog)
- ncapg.L (non-SMC condensin I complex subunit G L homeolog)
